Organism: Homo sapiens
Source: DisGeNET, all sources
Class: Finding

Score 0.1 to 0.3 (50):
- ACTA1 (actin alpha 1, skeletal muscle)
- CASQ1 (calsequestrin 1)
- CAV3 (caveolin 3)
- CFL2 (cofilin 2)
- COL6A1 (collagen type VI alpha 1 chain)
- COL6A2 (collagen type VI alpha 2 chain)
- COL6A3 (collagen type VI alpha 3 chain)
- COL12A1 (collagen type XII alpha 1 chain)
- CRYAB (crystallin alpha B)
- FHL1 (four and a half LIM domains 1)
- HNRNPA1 (heterogeneous nuclear ribonucleoprotein A1)
- HNRNPA2B1 (heterogeneous nuclear ribonucleoprotein A2/B1)
- ITGA7 (integrin subunit alpha 7)
- MYH7 (myosin heavy chain 7)
- NEB (nebulin)
- NEFH (neurofilament heavy chain)
- OPA1 (OPA1 mitochondrial dynamin like GTPase)
- POLG (DNA polymerase gamma, catalytic subunit)
- RYR1 (ryanodine receptor 1)
- SCN4A (sodium voltage-gated channel alpha subunit 4)
- SGCB (sarcoglycan beta)
- SGCG (sarcoglycan gamma)
- STIM1 (stromal interaction molecule 1)
- TPM2 (tropomyosin 2)
- TPM3 (tropomyosin 3)
- TTN (titin)
- VCP (valosin containing protein)
- DYSF (dysferlin)
- TCAP (titin-cap)
- AIFM1 (apoptosis inducing factor mitochondria associated 1)
- TRIP4 (thyroid hormone receptor interactor 4)
- MYOT (myotilin)
- GNE (glucosamine (UDP-N-acetyl)-2-epimerase/N-acetylmannosamine kinase)
- DNAJB6 (DnaJ heat shock protein family (Hsp40) member B6)
- KLHL41 (kelch like family member 41)
- MICU1 (mitochondrial calcium uptake 1)
- POMT1 (protein O-mannosyltransferase 1)
- TRIM32 (tripartite motif containing 32)
- LRP12 (LDL receptor related protein 12)
- ASCC1 (activating signal cointegrator 1 complex subunit 1)
- DPM3 (dolichyl-phosphate mannosyltransferase subunit 3, regulatory)
- MSTO1 (misato mitochondrial distribution and morphology regulator 1)
- LMOD3 (leiomodin 3)
- TWNK (twinkle mtDNA helicase)
- SELENON (selenoprotein N)
- MYH14 (myosin heavy chain 14)
- MYPN (myopalladin)
- ORAI1 (ORAI calcium release-activated calcium modulator 1)
- ANO5 (anoctamin 5)
- KBTBD13 (kelch repeat and BTB domain containing 13)

Disease: Increased variability in muscle fiber diameter
UMLS: C1843700
